# PD232669

Organism: Homo sapiens
Source: Probes & Drugs

Targets (9):
- ALDH1A1 (aldehyde dehydrogenase 1 family member A1): biochemical pActivity 4.6
- FFP: biochemical pActivity 4.35
- KDM4E (lysine demethylase 4E): biochemical pActivity 5.35
- RECQL (RecQ like helicase): biochemical pActivity 5.35
- MAPT (microtubule associated protein tau): biochemical pActivity 5.1
- GAA (alpha glucosidase): biochemical pActivity 4.65
- RORC (RAR related orphan receptor C): biochemical pActivity 4.53
- FBXO3 (F-box protein 3): biochemical pActivity 5.75
- LMNA (lamin A/C): biochemical pActivity 5.0
